Suprachiasmatic neuronal cell, Eye
Mus musculus, CellMarker 2.0

Cell Ontology: CL:1001582
Papers: Single-cell transcriptomics of suprachiasmatic nuclei reveal a Prokineticin-driven circadian network. The EMBO journal 2021 (PMID 34487375)
Tissue: Eye
Condition: normal

Marker genes (5):
- 5530400C23Rik (RIKEN cDNA 5530400C23 gene): reported as GRP; review (PMID 34487375)
- Avp (arginine vasopressin): review (PMID 34487375)
- C1ql3 (C1q-like 3): review (PMID 34487375)
- Ripk2 (receptor (TNFRSF)-interacting serine-threonine kinase 2): reported as CCK; review (PMID 34487375)
- Vip (vasoactive intestinal polypeptide): review (PMID 34487375)
